Organism: Homo sapiens
Source: Enrichr library Virus-Host PPI P-HIPSTer 2020
Set type: human proteins that interact, or are predicted to interact, with a virus or viral protein
Resource: http://phipster.org/

Genes (36):
APP, ATM, BAG3, CD55, CD8A, CDK2, CSNK2A1, CUL1, EP300, EZR, FASLG, FN1, GRB2, GSK3B, ICAM1, ITGA4, LILRB1, NPM1, PFAS, SFN, SRC, SRPK2, STAT1, STAT3, SUMO2,
TRIB3, UBC, UBD, VARS1, VCAM1, YWHAB, YWHAE, YWHAG, YWHAH, YWHAQ, YWHAZ

Gene set: Human rhinovirus A95 1D
